Gene set: GTEx Uterus 20-29 vs 50-59
Species: Homo sapiens
Database: Enrichr library GTEx Aging Signatures 2021
Set type: genes differentially expressed between older and younger samples
Resource: https://gtexportal.org/

Up-regulated or higher (250):
ABCC6P1 ACTA1 ADAM29 ADGRG7 ADRB3 ALKAL2 ANKRD20A11P APOH ARL14EPP1 BEX2 BEX5 BLID BRIP1 BTG2-DT C14orf39 C6orf58 CACNA2D3-AS1 CATSPER2 CCDC27 CCNA2 CDH3 CDKL2 CDKN2A CDKN2B-AS1 CDS1
CEACAM6 CELF5 CES1P1 CHI3L1 CHST4 CKM CLDN1 CLDN16 CLGN CLUL1 CLVS2 CNKSR2 COL20A1 COL2A1 CPEB1-AS1 CPNE9 CRABP1 CSF3 CST6 CTAGE6 CYP21A1P CYP21A2 CYP4F2 CYP4F29P DCX
DHDH DMBT1 DMKN DMRTA1 DNAH11 DNAI3 DNAJB5-DT DPP10 DPRX DPY19L2P4 DPYD-AS1 DUSP26 EDA2R EDN2 EN2 ENPP7P9 ERICH3 ESRRG ETV7 EZHIP FABP6 FBXO2 FERMT1 FEV FGF17
FGFBP2 FGG FOXG1 FOXL2NB FTH1P22 GDF15 GLB1L3 GMNC GPHA2 GPR50 GPR50-AS1 GRIA2 GRM4 GSTM1 GSTT2 H2BC18 H2BC26 H2BC5 H2BC6 H2BC8 H2BC9 H4C5 HADHAP1 HBD HMSD
HSD3B2 HSP90AA6P HSPA4L IGSF9 IL12A KCNQ5 KHDRBS2 KIF19 KLK7 KLK8 KRT18P31 KRT2 LCN12 LINC00237 LINC00261 LINC00316 LINC01018 LINC01163 LINC01224 LINC01291 LINC01449 LINC01876 LINC01933 LINC02556 LNCTAM34A
LOC100128164 LOC100128317 LOC100129878 LOC100130449 LOC100131939 LOC100421620 LOC101928371 LOC101929124 LOC112267871 LOC392266 LOC399900 LOC613206 LOC643201 LRAT LRFN2 LRP8-DT LRRC3B MACC1 MANSC4 MAP3K9-DT MAPK15 MAPT-IT1 MAT1A MATN1 MED15P5
MGC12916 MIMT1 MIR924HG MMP10 MNX1 MTATP6P26 MTND1P23 MUC19 MUC7 MYH7 MYL1 MYL2 NEURL3 NPFFR1 NRAP NTNG1 ONECUT3 OR52B3P OVOS2P PCDH10-DT PCDH11X PKIA PKIA-AS1 PLA2G3 PLK5
PLPPR3 PPDPFL PPP1R8P1 PRKAR1AP1 PRSS16 PTCHD4 PURPL RADX RAX2 RBM11 RBMXL2 REG3G REP15 RHO RIBC2 RIMS2 RIPOR3-AS1 RLN2 RNF222 RNU1-67P RPL29P1 RPL35AP14 RPL35AP29 RPL9P17 RPL9P3
RPS26P45 RPSAP36 RTEL1P1 SAA1 SAMM50P1 SDR16C5 SEMA3E SERPINA12 SH3GL3 SHOX2 SLC22A31 SLC6A11 SLC6A15 SMG1P4 SMIM45 SMYD1 SNORA12 SNORA20 SNORA33 SNORD14E SNORD23 SNRPCP16 SPACA6-AS1 SPATA18 SPMIP8
SPRR2G STRIT1 SUMO4 SYT16 TAC1 TBC1D3D TCEAL6 TCERG1L-AS1 TEDDM1 TERLR1 TMEM196 TMEM40 TMEM74 TSPAN19 TTC22 TUBB8P7 UNC5D VSX1 XIRP2 YIPF7 ZFX-AS1 ZMAT4 ZNF560 ZNF603P ZPBP

Down-regulated or lower (250):
MINDY4B, SPSB4, SCG2, FOLR2, TPSD1, TMEM59L, VAT1L, FCER1A, CLEC1B, HSPA2, PHACTR3, RAB3C, MMP1, ITGB1BP2, ACTG2, OR7D2, BRINP1, SYNC, SIRPG, OR2C3, EFHB, LRRC15, FOXA3, MYO16, ZSCAN4,
MSLNL, YAP1P1, LRRC55, CNR2, KCNS2, DIO2, MAS1LP1, FBLN2, TIFAB, XCR1, PI16, IL2RB, ST8SIA2, TPSAB1, CORO6, CSF1R, APCDD1L, CACNG4, RIMS4, P4HA3, RSPO4, SGK1, KU-MEL-3, CA10, CHST2,
LINC01345, IGFBP1, HSD17B2, SCARA5, GRM7, DNAJC5G, SLC46A2, CLEC10A, GJA5, LINC01778, QRFPR, ADAMTS14, LOC100419928, SLC24A2, CLNK, APOE, PAEP, MUC3A, SLC7A4, LGI3, SYT3, RNU1-123P, CCN2, PAQR5, CFD,
LOC101929536, KRTAP5-AS1, C1QL1, KIF23-AS1, C1QA, LINC01317, CCL21, TNFRSF8, HTR1E, BNC1, LGALS2, LINC00648, VSTM2B, TGM4, ASPHD1, GPR37, PTGDS, SOHLH2, RNASE2, PKHD1L1, TMIGD2, RPL4P1, PLCL1, MS4A4A, GPA33,
UPK1B, ADAMTS16, EPPK1, RIMBP3, TRPC5, C1QC, CPA3, TNRC18P2, LINC01502, MRGPRD, MEDAG, FAM177B, WFDC1, LOC102724560, MPEG1, SYT14, HMCN2, SEZ6L2, MIR22HG, CD101-AS1, MFAP5, LINC01541, ADAMTS15, LINC02285, DCDC2C,
PPIAP39, VSIG4, RHEX, HTR4, SLITRK4, CD163L1, FNDC10, GYG2, HCN4, FLT3, ABRA, LINC02829, RTN2, LOC100129066, LINC02688, RNASE6, SPOCD1, CRABP2, ASCL4, NAA11, GPRIN1, MCHR1, CRLF1, MIR3142HG, BARX1,
MTDHP4, NAPSB, MS4A4E, INSYN1, TPSB2, CYP4B1, CIDEC, IGFBPL1, CILP, GSG1L, GABRP, CCL22, FNDC1, KLK3, SLC25A34-AS1, DIRAS2, SGCA, CCDC190, CCIN, NEXN, CD1C, ANOS1, ID1, PLA2G2D, RGS11,
CXCL13, KLRC2, KCNK4, C1QTNF5, ZNF469, SPOCK1, OTC, AQP2, CATSPERZ, LOC284798, CYP4F22, MORN5, SYTL5, HABP2, MXRA5Y, RTL3, GPR150, ITGAD, LINC01088, GPR88, CDYL2, TNFSF8, HR, TNC, RPS3AP53,
THBS4, CD1E, MMP23B, MUC16, CD163, XPNPEP2, SIGLEC1, CLDN7, SULT1E1, PGBD5, KCNA5, ELANE, TRPV4, RD3, ACAN, TRIM61, NRG3, THY1, FAM43B, PCDH20, SIT1, ANGPTL7, CNTN3, LINC01940, GSDMA,
GREB1L, SHISA6, ADAMTS16-DT, IL2RA, TENT5B, CLDN10, CD24, CXCR3, LOC100419170, DNMBP-AS1, DKK1, SUSD5, LINC00595, XCL2, GDNF, JPH1, CORIN, CAMK2N2, ISM1, SLC18A2, LHFPL3, FOXN4, LINC01629, SLC66A1LP, TMEM179
